single-stranded DNA helicase activity
Drosophila melanogaster, Gene Ontology annotations

Catalysis of the reaction: ATP + H2O = ADP + phosphate, in the presence of single-stranded DNA; drives the unwinding of a DNA helix.

Identifier: GO:0017116
Synonyms: single-stranded DNA-dependent ATP-dependent DNA helicase activity; single-stranded DNA-dependent ATPase activity; ssDNA-dependent ATP-dependent DNA helicase activity; ssDNA-dependent ATPase activity
Parent terms: is a DNA helicase activity
Child terms with annotated genes: single-stranded 3'-5' DNA helicase activity (2)
Aspect: molecular function
Evidence codes: IBA biological aspect of ancestor; IDA direct assay; IEA electronic annotation; ISS sequence or structural similarity

Genes annotated directly (4):
- Dna2 (DNA replication helicase/nuclease 2): enables, IEA
- mus301 (mutagen-sensitive 301): enables, IBA
- PolQ (DNA polymerase theta): enables, ISS
- RecQ5 (RecQ5 helicase): enables, IDA PMID:11452023; IDA PMID:12202752

Genes annotated directly: contributes to, IBA (6):
dpa, Mcm2, Mcm3, Mcm5, Mcm7, rec

Further genes annotated to more specific terms (1):
Mcm6
